Transcription factor: RELB (RELB proto-oncogene, NF-kB subunit)
Species: Homo sapiens
Database: ChEA3 tissue library, endocrine glands
Content: genes co-expressed with the factor in samples of this tissue

Co-expressed genes (300):
PGAP6, TNFRSF12A, GGN, HSPB8, SPAG1, EPOP, CANT1, SMPD2, DAPK3, ZYX, TGFB1, PRR18, NFKB2, VOPP1, PIEZO1, ADAT3, RELL2, ARL8A, RAB11FIP5, ZSWIM4, MICALL1, YKT6, UBE2Z, HMGXB3, SYNGR3,
TRIM47, SLC36A1, UBALD2, SMG5, LRP10, DIAPH1, ELOVL4, TICAM1, CDKN2B, GMIP, ANKRD13B, HMCES, GPR176, RAB35, TMEM185B, GLRB, NECTIN2, ADAM9, DOHH, SESN2, ARTN, SNX12, SHB, CTDP1, SLC49A4,
PIP4K2C, ZNF787, TRAF3, OSGIN2, SLC35A2, PTN, NDRG1, SMKR1, RAB7A, TEAD3, HABP4, CD59, FAM168B, RP11-73M18.2, KRT80, TMEM184B, S100A11, SIX1, MAP1S, BBC3, TNK1, ACVR1B, PEA15, CCDC86, SLAIN2,
GBA1, DUSP8, TNIP1, EPHB2, ABHD8, UBE2D1, RNF19B, SCAF1, NLGN2, RFK, LIMA1, ZNRF2P1, GPR75, RAB15, KRTAP2-3, ROR1, IPMK, STBD1, SACK1G, CXCL16, PLEKHN1, AL365181.1, SH2B2, CEP170B, VMO1,
STAC, SLC35B2, NFKBIE, SLC71A2, RAB5C, DUSP3, UBQLN4, CRACD, ABCF1, TAPBP, TBC1D22B, DIRAS1, RHOQ, BMI1, MED1, TLCD3A, NUCB1, PTPN23, PPME1, ABLIM3, FLII, CTPS1, SIX4, MAFK, GPR143,
TOMM40L, MCC, SLC12A7, TNFRSF18, OXSR1, PAK2, TIGD6, VPS37C, NLRP5, CAPG, GLS, TEAD2, MTMR1, ILRUN, ACTN4, SLC38A1, SLC4A2, SLC3A2, GCM2, CASR, CD2AP, KLF16, MUL1, ARF3, GSK3A,
LRRC8E, SLC39A1, CRB3, PDGFC, GATA3, UBE2E1, SLC9A6, TGFBR3L, GDI1, TOR1B, PCDHAC2, LRRC59, LMCD1, MEX3D, TIGD3, SYCP2L, CTU1, LAMP1, LSM14B, HLA-A, DAXX, TM4SF5, PAX1, DSC2, TINF2,
FIRRM, TUFT1, FAM131B, SMCO3, CPEB2, CAVIN1, GAD1, TMX2P1, C1GALT1, GREM2, RSPH4A, PVALB, ESYT1, EIF4H, CSPG5, SZRD1, SPSB1, METRNL, FAM25C, GPR160, CYP1A1, ARL13B, PCDHAC1, PYGO1, SERINC2,
UBTD1, RNF225, PHLDA2, TBL3, HRAS, LUZP1, ZNF668, LMTK2, EPB41L3, CDKN1A, DMRTA1, NIPA1, KLHDC7B, PPP1R11, CD109, TRIM62, MFSD12, TDRKH, MELTF, ARHGEF18, CLCF1, PPM1H, RTN4, UPF1, TEAD4,
SV2A, C11orf91, CDC50A, RAPGEF5, SF3A2, PIAS3, KLF17P2, YPEL2, SHKBP1, IGFL1, DSG2, NCKIPSD, RNF217, PTMS, POMZP3, MYO1C, LYPD1, RAB3GAP1, ATXN1L, TAGLN2, LACC1, PI4K2A, GAS6, ETV3, GCNT1,
AXIN1, SGK1, BSPRY, TAF4, CPTP, SCRN1, SGCB, FOXO3B, RPS6KA3, EPHA7, TPBG, ASPHD1, MMGT1, H1-10, MORN5, ACSL3, U2AF2, PPM1G, PXDC1, SLC38A2, SLC37A3, PLEKHF1, ELOVL2, TMEM127, GATAD2A,
MYO6, PITPNM1, STEAP3, ITGAV, ZBTB9, PALLD, KIF13B, PICALM, DMRT2, PLXNA1, ZFAND3, RCAN1, TMEM54, CD151, LRRC61, ATP5PBP5, HLA-C, ETS2, MAD2L2, INPP1, SIRT6, LYSMD3, QRFP, FOXL2, IP6K1
